Compound: PD227151
Species: Homo sapiens
Database: Probes & Drugs

Targets (7):
- KDM4E (lysine demethylase 4E): biochemical pActivity 4.55
- HPGD (15-hydroxyprostaglandin dehydrogenase): biochemical pActivity 4.65
- MEN1 (menin 1): biochemical pActivity 4.95
- HSD17B10 (hydroxysteroid 17-beta dehydrogenase 10): biochemical pActivity 4.6
- KMT2A (lysine methyltransferase 2A): biochemical pActivity 4.95
- LMNA (lamin A/C): biochemical pActivity 7.0
- ALDH1A1 (aldehyde dehydrogenase 1 family member A1): biochemical pActivity 4.4
